# egfrviii

Organism: Homo sapiens
Source: Harmonizome dataset GeneRIF Biological Term Annotations
Set type: biological term
Association: gene-biological term associations from literature-supported statements describing functions of genes
Measurement: association by literature curation

Genes (19):
ANGPTL4, CRMP1, CXCR4, DOCK1, EGFR, ERBB2, ERBB3, LDLR, LRIG1, MAX, PLAUR, PSMD2, PTEN, SRC, SREBF1, STAT3, STAT5A, TBP, TP53
